Organism: Rattus norvegicus
Source: miEAA, miRBase Seed family mature

microRNAs (1):
- rno-miR-375-3p

microRNA set: UUGUUCG
